# dendritic cell migration (GO:0036336)

Organism: Mus musculus
Source: miEAA, GO Annotations indirect mature

microRNAs (8):
mmu-miR-26a-5p, mmu-miR-340-5p, mmu-miR-1a-3p, mmu-miR-15a-5p, mmu-miR-133a-3p, mmu-miR-301b-3p, mmu-miR-330-5p, mmu-miR-124-3p
